DDRGK1
Homo sapiens, miEAA, miRTarBase mature

microRNAs (2):
- hsa-miR-155-5p
- hsa-miR-92a-3p
